Compounds and their targets, DGIdb
Organism: Homo sapiens

AZD-1208: PIM1 (inhibitor; ChEMBL); PIM3 (inhibitor; ChEMBL); PIM2 (inhibitor; ChEMBL)
AKT INHIBITOR X: PIM1 (inhibitor; GuideToPharmacology)
CX-5011: PIM1 (inhibitor; GuideToPharmacology)
CX-5279: PIM1 (inhibitor; GuideToPharmacology)
COMPOUND 28 [PMID: 30624936]: PIM1 (inhibitor; GuideToPharmacology); PIM2 (inhibitor; GuideToPharmacology)
GDC-0339: PIM2 (inhibitor; GuideToPharmacology); PIM3 (inhibitor; GuideToPharmacology); PIM1 (inhibitor; GuideToPharmacology)
PIM447: PIM2 (inhibitor; GuideToPharmacology); PIM3 (inhibitor; GuideToPharmacology); PIM1 (inhibitor; GuideToPharmacology, TTD)
US9682991, 2: PIM3 (TTD)
US8592455, 3: PIM3 (TTD)
US8759338, 2: PIM3 (TTD)
US8829193, 1: PIM3 (TTD)
US8829193, 2: PIM3 (TTD)
US9434725, 113: PIM3 (TTD)
US8669361, 102: PIM3 (TTD)
US8481586, 15: PIM3 (TTD)
US8987457, 15: PIM3 (TTD)
US8987457, 198: PIM3 (TTD)
BDBM50061601: PIM3 (TTD)
BDBM50061608: PIM3 (TTD)
US9682991, 23: PIM3 (TTD)
US9682991, 7: PIM3 (TTD)
N-{4: PIM3 (TTD)
US8669361, 105: PIM3 (TTD)
US9580418, Example 8: PIM3 (TTD)
US8481586, 5: PIM3 (TTD)
BDBM50061612: PIM3 (TTD)
US8592455, 90: PIM3 (TTD)
US8669361, 103: PIM3 (TTD)
US8669361, 107: PIM3 (TTD)
US9434725, 285: PIM3 (TTD)
US9580418, Example 11: PIM3 (TTD)
US8481586, 40: PIM3 (TTD)
US8987457, 117: PIM3 (TTD)
US8759338, 1: PIM3 (TTD)
US8759338, 12: PIM3 (TTD)
US8829193, 3: PIM3 (TTD)
US8889696, Staurosporine: PIM3 (TTD)
US9434725, 315: PIM3 (TTD)
LGH-447: PIM3 (inhibitor; ChEMBL); PIM1 (inhibitor; ChEMBL); PIM2 (inhibitor; ChEMBL, TTD)
LGB321: PIM3 (inhibitor; GuideToPharmacology); PIM1 (inhibitor; GuideToPharmacology); PIM2 (inhibitor; GuideToPharmacology)
